Organism: Xenopus laevis
Source: Alliance of Genome Resources disease annotations
Evidence codes: IEA electronic annotation

Associated genes (7):
- epo.L (erythropoietin L homeolog): implicated via orthology, IEA based on EPO (Hsa)
- epo.S (erythropoietin S homeolog): implicated via orthology, IEA based on EPO (Hsa)
- gh1.L (growth hormone 1 L homeolog): implicated via orthology, IEA based on GH1 (Hsa)
- gh1.S (growth hormone 1 S homeolog): implicated via orthology, IEA based on GH1 (Hsa)
- heatr3.L (HEAT repeat containing 3 L homeolog): implicated via orthology, IEA based on HEATR3 (Hsa)
- rps19.L (ribosomal protein S19 L homeolog): implicated via orthology, IEA based on RPS19 (Hsa)
- rps19.S (ribosomal protein S19 S homeolog): implicated via orthology, IEA based on RPS19 (Hsa)

Further genes annotated to more specific terms (31):
- rps17.S (ribosomal protein S17 S homeolog)
- rpl5.L (ribosomal protein L5 L homeolog)
- rpl11.L (ribosomal protein L11 L homeolog)
- rps15a.S (ribosomal protein S15a S homeolog)
- tsr2.L (TSR2, 20S rRNA accumulation, homolog L homeolog)
- rpl35.L (ribosomal protein L35 L homeolog)
- rps10.L (ribosomal protein S10 L homeolog)
- tsr2.S (TSR2, 20S rRNA accumulation, homolog S homeolog)
- rpl18.S (ribosomal protein L18 S homeolog)
- rps15a.L (ribosomal protein S15a L homeolog)
- rpl35a.L (ribosomal protein L35a L homeolog)
- rpl27.S (ribosomal protein L27 S homeolog)
- rps7.S (ribosomal protein S7 S homeolog)
- rps29.S (ribosomal protein S29 S homeolog)
- rpl5.S (ribosomal protein L5 S homeolog)
- rps26.S (ribosomal protein S26 S homeolog)
- rpl15.L (ribosomal protein L15 L homeolog)
- rpl15.S (ribosomal protein L15 S homeolog)
- rps26.L (ribosomal protein S26 L homeolog)
- rpl26l1.S (ribosomal protein L26 like 1 S homeolog)
- rpl18.L (ribosomal protein L18 L homeolog)
- rpl26l1.L (ribosomal protein L26 like 1 L homeolog)
- rps17.L (ribosomal protein S17 L homeolog)
- rpl27.L (ribosomal protein L27 L homeolog)
- rpl35a.S (ribosomal protein L35a S homeolog)
- rpl35.S (ribosomal protein L35 S homeolog)
- rps10.S (ribosomal protein S10 S homeolog)
- rps24.L (ribosomal protein S24 L homeolog)
- rps29.L (ribosomal protein S29 L homeolog)
- rps7.L (ribosomal protein S7 L homeolog)
- rpl11.S (ribosomal protein L11 S homeolog)

Disease: Diamond-Blackfan anemia
A pure red-cell aplasia that is characterized by anemia (low red blood cell counts) with decreased erythroid progenitors in the bone marrow and has material basis insufficient levels of red blood cells due to bone marrow dysfunction.
Identifier: DOID:1339
Synonyms: Aase syndrome; BDS; Blackfan Diamond disease; Blackfan Diamond syndrome; chronic congenital agenerative anemia; chronic congenital aregenerative anemia
Parent terms: is a pure red-cell aplasia
Child terms with annotated genes: Diamond-Blackfan anemia 7 (2); Diamond-Blackfan anemia 6 (2); Diamond-Blackfan anemia 8 (2); Diamond-Blackfan anemia 12 (2); Diamond-Blackfan anemia 5 (2); Diamond-Blackfan anemia 9 (2); Diamond-Blackfan anemia 19 (2); Diamond-Blackfan anemia 3 (1); Diamond-Blackfan anemia 10 (2); Diamond-Blackfan anemia 13 (2); Diamond-Blackfan anemia 4 (2); Diamond-Blackfan anemia 20 (2); Diamond-Blackfan anemia 11 (2); Diamond-Blackfan anemia 16 (2); Diamond-Blackfan anemia 1 (2); Diamond-Blackfan anemia 18 (2); Diamond-Blackfan anemia 14 with mandibulofacial dysostosis (2)
